PDX1 human tf ARCHS4 coexpression
Homo sapiens, Enrichr library ARCHS4 TFs Coexp

Set type: genes whose expression correlates most with the named gene across public RNA-seq samples
Resource: http://amp.pharm.mssm.edu/archs4

Genes (299):
SAMD11, GLIS3, TENT5A, CTD-2228K2.2, MNX1, NTPCR, LRP11, RFX6, EIF4A2P4, FNIP1, SPR, ZNF91, INS-IGF2, SCGN, ELAPOR1, EDA, SLC17A5, VWA5B2, CD200, FAM222A, CASR, RCOR3, CFC1, SSR4, RP11-340I6.6,
ERLN, GCLM, RBM47, KCNMB2, NPTX2, MAST3, TMED4, CADPS, FXYD2, CCDC110, ADAMTSL2, GNAS, GCK, SEC11C, MTCO1P24, ACLY, SUSD6, CPEB4, PNLIP, HNRNPA1P34, TBC1D24, MRAP2, RPS2P32, ACAT1, PABPC5,
STX1A, CFC1B, BMS1P16, RP11-178C3.1, MYO3A, MLXIPL, WSCD2, PAM, SCG2, LLGL2, PLCB4, RAP1GAP2, CRYZ, CATSPER3, NEUROD1, SYT13, SSTR3, RRAGD, RNF6, USP2, CYYR1, MAFB, TWF1P1, SCG3, SAR1B,
HNRNPA1P21, RP11-96J15.2, EDARADD, BMP5, ACVR1C, NOL4, NEURL1, PARP4P1, TMED6, UCN3, CPA2, CDH22, RAB33B, GLP1R, NUDT9, RASA4, PFKFB2, CH17-478G19.2, CBX6, ANO5, ENPP5, DHRS7, EIF4E1B, CCR8, GPX3,
TAFA4, PCSK1N, VWDE, CERK, UGDH, TMEM63C, TSPYL1, SPCS2P4, RP11-568K15.1, EIF4A2P1, SLC30A8, MRLN, SLC7A8, SLC35G2, REG1B, ICA1, THAP5, OMA1, RP11-346J10.2, SLC2A13, TPD52, SUSD4, G6PC2, ZBTB41, TMX4,
GLRA1, AP000654.5, FXYD6-FXYD2, SELENOF, WSB2, ZDHHC2, QPCT, GPRASP3, CPB1, ANXA7, TGFBR3L, PLEKHA6, SLC25A34, CIROZ, MXRA7, MAFA, HACD3, KCNJ6, GIPR, FAM174B, PAX6, PTPRN2, TSPAN2, SHISAL2B, CAPN13,
FAAH2, RP11-475I24.1, SLC37A4, RBP4, CADM1, RCBTB2, EPCAM, TULP4, KCNK3, RAB3IP, ERICH5, SYNGR4, RGL3, CYP4V2, PHYH, RPH3AL, CPNE3, RCAN3, SLC16A9, HMGCLL1, IL20RA, SRPRA, PDCD4, PTEN, TXNRD3,
ENO1P1, DNAJC12, C5orf15, KCNJ11, ABCC8, LGMNP1, PCSK2, FFAR1, NKAPL, MTND2P38, RP11-40A7.2, WNT4, HOOK1, HNRNPA1P17, VWA7, ALCAM, AK3, ABCA5, ARHGEF3, TRPM3, CHST9, TTC8, AC003989.4, RAB21, SH3YL1,
DZIP3, PTPRN, LMBRD1, NAA20, HADH, KRT222, ENPP2, BMS1P11, FICD, MTCO1P15, MPP7, MAMDC2, TOM1L1, SEC22B, FFAR4, AMACR, RAB26, RIN2, ST8SIA3, TVP23B, TUSC3, PAPSS2, CPE, ATP6V1D, IPO8P1,
SLC7A2, CDC50B, NKX2-2, PPM1H, RGS9, SGCE, ZNF365, SCAPER, KCNG3, WFS1, GCG, DYNLT3, CABP7, ASF1B, ZNF835, NR0B1, TMEM37, RAB3B, INS, CRYBA2, MARVELD2, PCSK1, RASGRF1, KCNK16, FAM135A,
CHGB, SSR1, ADCYAP1, EDN3, CALCOCO2, PTPN3, TSPYL5, TSPAN31, ZNF182, SYT7, SDHCP4, MYRFL, TMEM59, IAPP, RP11-54C4.2, SURF4, MTUS2, TMOD1, ENPP4, RP11-61L23.2, PLCXD3, ZMYM6, CYP2U1, TSPAN12, MEIS2,
CHGA, DPP6, TNRC6B, ROBO2, SIM1, GAD2, TXLNA, GDA, NKX6-1, SCG5, ISL1, IDS, PARVB, TTC39A, PALS2, IGFL1P1, ENTPD3, MTCO1P14, HEPACAM2, PARM1, RP11-728K20.1, RNF183, DNAJC3, KCNA5
